microRNA set: mmu04742 Taste transduction
Species: Mus musculus
Database: miEAA, miRWalk Pathways mature

microRNAs (11):
- mmu-miR-124-3p
- mmu-miR-425-5p
- mmu-miR-758-3p
- mmu-miR-34b-5p
- mmu-miR-9-5p
- mmu-miR-324-3p
- mmu-miR-362-5p
- mmu-miR-15a-5p
- mmu-miR-7b-5p
- mmu-miR-301b-3p
- mmu-miR-24-3p
